# torsion dystonia 1

Organism: Mus musculus
Source: Alliance of Genome Resources disease annotations
Evidence codes: IEA electronic annotation; TAS traceable author statement

A generalized dystomia characterized by autosomal dominant inheritance of dystonia usually presenting initially as focal, typically in the limbs, but often generalizes with age that has material basis in heterozygous mutation in the TOR1A gene on chromosome 9q34.

Associated genes (4):
- Tor1a (torsin family 1, member A (torsin A)): implicated, TAS (Tor1a<tm1Wtd>) PMID:26183317; TAS (Tor1a<tm2Wtd>) PMID:23748075; TAS (Tor1a<tm2Wtd>) PMID:24121114; 1 more | implicated via orthology, IEA based on TOR1A (Hsa), ooc-5 (Cel)
- Tor1b (torsin family 1, member B): implicated via orthology, IEA based on ooc-5 (Cel)
- Tor2a (torsin family 2, member A): implicated via orthology, IEA based on ooc-5 (Cel)
- Tor3a (torsin family 3, member A): implicated via orthology, IEA based on ooc-5 (Cel)

Identifier: DOID:0060730
Synonyms: dystonia musculorum deformans 1; dystonia musculorum deformans type 1; DYT1; early-onset generalized torsion dystonia; Early-Onset Primary Dystonia; Early onset torsion dystonia
Parent terms: is a autosomal dominant disease; is a Dystonia Musculorum Deformans
